# Adrenergic neurons

Organism: Homo sapiens
Source: PanglaoDB
Organ: Brain
Germ layer: Ectoderm

Canonical markers (8):
- DBH (dopamine beta-hydroxylase)
- DDC (dopa decarboxylase)
- NPFF (neuropeptide FF-amide peptide precursor)
- PNMT (phenylethanolamine N-methyltransferase)
- SLC12A7 (solute carrier family 12 member 7)
- SLC18A2 (solute carrier family 18 member A2)
- SYT1 (synaptotagmin 1)
- TH (tyrosine hydroxylase)
